cell redox homeostasis
Aspergillus nidulans FGSC A4, Gene Ontology annotations

Any process that maintains the redox environment of a cell or compartment within a cell.

Identifier: GO:0045454
Parent terms: is a cellular homeostasis
Aspect: biological process
Evidence codes: IBA biological aspect of ancestor; IEA electronic annotation

Genes annotated directly: involved in, IEA (12):
ANIA_01230 ANIA_06297 ANIA_06915 ANIA_07567 ANIA_00248 ANIA_01639 sodA pdiA ANIA_00075 ANIA_04842 ANIA_05970 ANIA_03687

Genes annotated directly: involved in, IBA (6):
- ANIA_06963 (NAD(P)/FAD-dependent oxidoreductase)
- ANIA_08218 (protein trxB)
- gliT (thioredoxin reductase gliT)
- prxA
- trr1 (thioredoxin-disulfide reductase trxR)
- TRX1

Genes annotated directly: involved in, IBA; IEA (6):
- ANIA_10223 (peroxiredoxin)
- ANIA_03973 (peroxiredoxin)
- ANIA_08080 (PRX5-like subfamily peroxiredoxin)
- glr1 (glutathione-disulfide reductase glrA)
- ANIA_08571 (thioredoxin family protein)
- ANIA_04301 (thioredoxin peroxidase DOT5)
